Organism: Homo sapiens
Source: Rat Genome Database disease ontology annotations
Evidence codes: IAGP association of genotype and phenotype

Genes annotated directly (1):
- CARS2 (cysteinyl-tRNA synthetase 2, mitochondrial): IAGP from OMIM; IAGP from ClinVar PMID:16199547; IAGP from ClinVar PMID:17576681; 5 more

Disease: combined oxidative phosphorylation deficiency 27
A combined oxidative phosphorylation deficiency that has material basis in homozygous or compound heterozygous mutation in the CARS2 gene on chromosome 13q34.
Identifier: DOID:0111489
Synonyms: CARS2-RELATED CONDITION; combined oxidative phosphorylation defect type 27; COXPD27
Parent terms: is a autosomal recessive disease; is a combined oxidative phosphorylation deficiency
